RXRA (retinoid X receptor alpha) (part 1 of 8)
Homo sapiens, UniBind robust binding sites

Method: ChIP-seq peaks with a well-placed motif match, within 1000 bases of a transcription start site; from most of the collection's experiments

Genes with a site, most supported first (21424):
ENSG00000258082, DDIT3, DBP, ENSG00000231881, AL359182.1, RNU1-2, PHACTR4, GNG5, TSPAN4, SBF2, SLC25A45, WDFY2, OXA1L, OXA1L-DT, ENSG00000214900, ACYP1, PKM, SRCAP, SRCAP-AS1, ENSG00000260851, IST1, ANKRD11, MFSD11, SRSF2, SEPTIN9,
SLC16A3, DPP9, YJU2B, MIR3190, MIR3191, ZNF446, AC012313.7, TMEM127, CTSA, NEURL2, RCAN1, MYH9, TGFBR2, ENSG00000174840, AC092418.2, GBE1, LUCAT1, SLC22A4, MACROH2A1, AC026691.1, H4C8, ENSG00000289447, IBTK, ENSG00000231170, IFRD1,
DENND3-AS1, NIBAN2, PTPA, IKBKG, CDK11A, ENSG00000227775, NADK, RNF207, ENSG00000226944, DNAJC11, H6PD, MTHFR, MFN2, AL096840.2, RCC1, TAF12, AL360012.1, RNU11, STK40, MED8, SZT2, ST3GAL3, ENSG00000236200, DYNLT4, ENSG00000290041,
MUTYH, ENSG00000291138, CMPK1, SCP2, CPT2, LOC101926907, RPL5, ADAMTSL4, ENSG00000203804, DENND4B, ENSG00000289935, ENSG00000289593, MPC2, PPP1R12B, CD46, DTL, INTS7, RRP15, TAF1A, TAF1A-AS1, MIA3, CAPN2, PHYH, ACBD5, ENSG00000289874,
NRP1, HNRNPF, NCOA4, VPS26A, DDIT4, DDIT4-AS1, SHLD2, GLUD1, IFIT3, IDE, KIF11, BORCS7, ENSG00000270316, AL358790.1, SFXN4, RASSF7, LMNTD2, TSSC4, LINC02709, ENSG00000289919, NR1H3, KBTBD4, NDUFS3, LPXN, TAF6L,
AP001160.2, VPS51, RELA, RELA-DT, CLCF1, ENSG00000256514, ARAP1, CLNS1A, TMEM135, TMEM123, CFAP68, FDXACB1, ENSG00000258529, RBM7, C11orf71, ENSG00000255663, ENSG00000255239, H2AX, MIR100HG, NINJ2, MLF2, GABARAPL1, EPS8, DENND5B, FGD4,
GXYLT1, SCAF11, ENSG00000289046, TMBIM6, SLC11A2, LETMD1, IGFBP6, DNAJC14, TMEM198B, PA2G4, COQ10A, MBD6, MDM2, NR2C1, AMDHD1, CCDC38, TMPO, TMPO-AS1, BLTP3B, BLTP3B-DT, UQCC6, RFC5, WSB2, TAOK3, KMT5A,
MIR5188, PARP4, FNDC3A, LMO7, CLYBL, ATP11A, ENSG00000274922, LAMP1, UPF3A, NDRG2, ZNF219, BCL2L2, BCL2L2-PABPN1, NRL, IRF9, SEPTIN7P1, L3HYPDH, SRSF5, PTGR2, ENSG00000258653, ZC2HC1C, IRF2BPL, AC007686.3, EIF5, ENSG00000291313,
ZFYVE21, XRCC3, SIVA1, TSLIG3B, EXD1, CHP1, SHF, AC051619.8, DTWD1, FAM227B, SPPL2A, SMAD3, HEXA, HEXA-AS1, ENSG00000260729, MAN2C1, ENSG00000260274, ETFA, ABHD2, AC013565.3, AP3S2, RN7SL346P, GDPGP1, CIB1, ENSG00000284626,
NGRN, UNC45A, MCRIP2, GSPT1, MIR762HG, MIR4519, BCKDK, DNAJA2, DNAJA2-DT, SIAH1, CHD9, LOC388282, NOL3, CTCF, ZNF23, ENSG00000247324, OSGIN1, C16orf95, C16orf95-DT, ZBTB4, ENSG00000181222, MED9, MAP2K3, C17orf75, RFFL,
ACACA, PIP4K2B, RARA, PSMC3IP, AC067852.5, BRCA1, NBR1, GPATCH8, ACBD4, HEXIM2, ENSG00000224505, MTMR4, RNFT1, RNFT1-DT, SMARCD2, AC087289.5, MRPL38, FBF1, ACOX1, TEN1, TEN1-CDK3, NPLOC4, CSNK1D, ENSG00000287737, TBCD,
TGIF1, ESCO1, TRAPPC8, AC009831.1, ACAA2, SCARNA17, ENSG00000252139, ENSG00000267322, MBD2, TXNL1, WDR7, CIRBP, ENSG00000288906, AC011498.1, GPR108, TRIP10, KEAP1, CDKN2D, CCDC159, MED26, ENSG00000141979, IQCN, GDF15, GATAD2A, ZNF146,
ZNF565, PAK4, HNRNPUL1, ENSG00000213904, ERCC1, PPP5D1P, CALM3, AP2S1, SCAF1, U2AF2, HPCAL1, SF3B6, FAM228B, BABAM2, RBKS, FBXO11, LOC100506235, VRK2, AC068193.1, SPRED2, AAK1, TTC31, CCDC142, RETSAT, ELMOD3,
KDM3A, AC017002.6, ENSG00000237753, DBI, C2orf76, DARS1-AS1, TANK, ENSG00000224467, NFE2L2, ASNSD1, ASDURF, ENSG00000286165, HSPE1, HSPD1, HSPE1-MOB4, ENSG00000233143, PNKD, CTDSP1, GMPPA, AC053503.5, ACSL3, SRXN1, SDCBP2, SDCBP2-AS1, ENSG00000274949,
PCNA, CDS2, CRLS1, ASXL1, CDK5RAP1, ENSG00000288878, AHCY, MANBAL, TTI1, RPRD1B, DHX35, ENSG00000261431, AL023803.3, AL161937.1, LINC01270, AURKA, CSTF1, PRELID3B, TPD52L2, ATP5PF, GABPA, RUNX1-AS1, VPS26C, AP001412.1, TRAPPC10,
ITGB2, TRMT2A, RANBP1, PPIL2, DEPDC5, Z82244.1, GGA1, SUN2, ACO2, POLDIP3, Z93241.1, RNU12, LOC730668, LOC124905134, BX539320.1, CHKB, CHKB-DT, LOC124906209, CCDC174, NGLY1, OXSM, AZI2, ZCWPW2, ENSG00000283563, STT3B,
ENSG00000288926, CSRNP1, AC099541.1, CTNNB1, CDC25A, SHISA5, ENSG00000228350, SLC25A20, ARIH2, ARIH2OS, ABHD14B, ACY1, SLMAP, FOXP1, CIP2A, DZIP3, NAA50, ATP6V1A, ZBTB20, AC026341.1, RPN1, HMCES, AC137695.3, MRPL3, LOC105374114,
MSL2, SERP1, EIF2A, GFM1, POLR2H, RNF168, GRPEL1, UGDH, UGDH-AS1, SEC31A, THAP9, THAP9-AS1, FAM13A, EIF4E, AFG2A, NUDT6, SCOC, RPS3A, FBXW7, MIR4453HG, MIR4453, ETFDH, C4orf46, CDKN2AIP, IRF2,
ACSL1, PDE4D, ATG10, GIN1, PPIP5K2, NREP, ARL14EPL, FNIP1, ENSG00000273217, ENSG00000279584, RAD50, ENSG00000280987, SNHG4, TMCO6, LARS1, LOC105377730, CREBRF, PRR7, ENSG00000246334, MGAT1, SERPINB1, RIPK1, ENSG00000272277, H4C3, HMGN4,
TUBB, FLOT1, ENSG00000272273, HCG20, PRRC2A, ENSG00000289375, APOM, CSNK2B, GPANK1, ENSG00000263020, SNORD48, SNHG32, SKIC2, NELFE, HCG25, ENSG00000289975, OARD1, NFYA, USP49, MAD2L1BP, GCLC, LRRC1-DT, EEF1A1, CYB5R4, ORC3,
RARS2, LINC02541, NCOA7, HINT3, LINC01013, IFNGR1, FBXO30, EPM2A-DT, WTAP, PHF10, AL354892.1, PSMB1, TBP, AC072054.1, AP5Z1, KBTBD2, HUS1, UPP1, VOPP1, TECPR1, PCOLCE-AS1, LINC-PINT, CYREN, AC083862.3, LUC7L2,
PRKAG2, CHILL1, MRPS28, NDUFAF6, EBAG9, EBAG9UORF, AC068228.3, PCAT2, DNAAF11, ENSG00000289405, AC083843.2, GSDMD, PLEC, UBE2R2, CCDC107, RMRP, TMEM8B, HINT2, GNE, ISCA1, IPPK, CT70, PHF19, GSN, STXBP1,
AL161785.2, TMEM250, MRPL20, ATAD3A, CDK11B, FO704657.1, RERE, ENO1, ENO1-AS1, ENSG00000289914, CTNNBIP1, LZIC, NMNAT1, AL357140.2, KIF1B, CENPS, CENPS-CORT, AL139424.1, PEX14, MTOR, RNU5E-1, AL021155.5, DHRS3, ENSG00000288927, AC254633.1,
TMEM51, TMEM51-AS1, CROCCP2, UBR4, EMC1-AS1, SLC66A1, AKR7A2, ENSG00000158747, MICOS10, MICOS10-DT, ENSG00000270136, EIF4G3, USP48, PNRC2, SRRM1, SYF2, AL031432.4, MTFR1L, AL020996.1, PAFAH2, ZNF593, GPATCH3, RPA2, TRNAU1AP, SRSF4,
LINC01778, SPOCD1, S100PBP, YARS1, AK2, SMIM12, ZMYM1, MRPS15, SF3A3, NDUFS5, MACF1, RLF, FOXJ3, ZMYND12, PPCS, TMEM53, ARMH1, TOE1, PRDX1, RAD54L, EFCAB14, EPS15, COA7, NDC1, OMA1,
AL035411.3, HSD52, NFIA, ENSG00000238139, SPATA1, ODF2L, PKN2, BCAR3, GCLM, CDC14A, EEIG2, AL356488.2, SCARNA2, PSMA5, AMPD2, AHCYL1, RBM15, RBM15-AS1, LAMTOR5, LAMTOR5-AS1, CEPT1, DRAM2, CHI3L2, WNT2B, SLC16A1,
ENSG00000226419, TRIM33, LOC124904613, PRKAB2, ENSG00000180867, AC242426.2, BOLA1, MIR4257, ENSG00000289457, ARNT, CDC42SE1, GABPB2, S100A2, S100A16, SLC39A1, TPM3, HAX1, UBE2Q1, FDPS, ASH1L, MSTO1, LAMTOR2, LMNA, MIR9-1HG, PRCC,
TAGLN2, ATF6, ATF6-DT, NUF2, RGS5, LOC127814295, MGST3, KLHL20, NIBAN1, IVNS1ABP, CDC73, PPP1R15B, ENSG00000288934, ELK4, NUCKS1, CD55, HHAT, RNU5A-8P, NEK2, NEK2-DT, LINC02608, AC092803.4, KCTD3, BROX, AIDA,
TRIM11, AL139288.1, GALNT2, LNCATV, LINC01348, RBM34, ENSG00000289114, HNRNPU, BX323046.1, ZNF672, GDI2, AL596094.1, CDC123, NUDT5, MCM10, DCLRE1C, MEIG1, VIM, NSUN6, MAP3K8, CUL2, ENSG00000230555, ZNF487, RASSF4, TMEM72-AS1,
AL353801.3, MARCHF8, JMJD1C, AC022387.2, HK1, AIFM2, DNAJB12, MRPS16, ENSG00000227540, KAT6B, ZMIZ1-AS1, LINC00857, MYOF, NOC3L, DNMBP, NFKB2, ADD3, ADD3-AS1, SMC3, WDR11, WDR11-DT, C10orf88, BCCIP, UROS, MTG1,
CD151, SLC67A1, CARS1, AC108448.3, PGAP2, RHOG, TMEM9B, ENSG00000254860, TMEM41B, ENSG00000289518, AC124276.1, ENSG00000255400, RPS13, UEVLD, HTATIP2, PRMT3, CAPRIN1, CAT, TRIM44, ALKBH3-AS1, AC087521.3, MDK, AMBRA1, ZNF408, ARHGAP1,
ENSG00000255139, STX3, FADS2, FADS1, AP001363.2, MTA2, HNRNPUL2, HNRNPUL2-BSCL2, TMEM179B, AP001160.3, SLC3A2, FKBP2, LOC114841035, PPP2R5B, CDCA5, ZFPL1, CDC42EP2, ENSG00000289883, LTBP3, YIF1A, RBM4, PC, KDM2A, AP003419.3, PITPNM1,
CHKA, ENSG00000255236, PPP6R3, RNF121, XNDC1N, XNDC1N-ZNF705EP-ALG1L9P, NUMA1, LRRC51, LRTOMT, ANAPC15, POLD3, UVRAG, ENSG00000255507, INTS4, CCDC90B, ENSG00000255234, HIKESHI, CTSC, LOC101929174, CEP57, DYNC2H1, FDX1, BUD13, BUD13-DT, SIK3,
AP000936.1, PHLDB1, CENATAC, ENSG00000255121, EMG1, PHB2, ENSG00000290146, EMP1, H2AJ, SLC38A2, SLC38A4-AS1, HDAC7, SENP1, PFKM, CCNT1, KMT2D, KRT8, TNS2, TNS2-AS1, MYG1, AAAS, TARBP2, CALCOCO1, CBX5, BLOC1S1,
ENSG00000258311, CD63, CD63-AS1, RAB5B, MYL6, ENSG00000144785, CNPY2, NACA, CTDSP2, MIRLET7IHG, AC048341.2, PPM1H, Y_RNA, RASSF3, CAND1, SAXO6, CNOT2, PRANCR, FAABTP, CAPS2, EEA1, CRADD, MIR7844, LINC02453, ACTR6,
AC089983.2, TCHP, PPP1CC, ATXN2, ATXN2-AS, MAPKAPK5, MAPKAPK5-AS1, ENSG00000292259, ERP29, PTPN11, RBM19, SUDS3, LOC124903031, GCN1, RNU4-2, DYNLL1, SRSF9, CLIP1, SBNO1-AS1, SNRNP35, TMED2, ENSG00000247373, UBC, IFT88, LOC105370103,
HMGB1, ALOX5AP, ALG5, MRPS31, TPT1, ENSG00000170919, SUCLA2, SUGT1, SUGT1-DT, TDRD3, TBC1D4, OBI1, PCCA, ENSG00000274605, TEX30, ERCC5, PRECSIT, ARHGEF7, ARHGEF40, SUPT16H, LOC107984643, CHD8, TOX4, RAB2B, AJUBA,
PABPN1, DCAF11, KHNYN, CBLN3, SDR39U1, ENSG00000258744, SCFD1, HECTD1, MIS18BP1, ARF6, ENSG00000258537, CNIH1, CGRRF1, GCH1, FBXO34, JKAMP, ZBTB25, ZBTB1, SLC39A9, ERH, RBM25, MIDEAS, YLPM1, JDP2, ENSG00000259319,
ALKBH1, SLIRP, CEP128, PPP4R3A, TRIP11, CPSF2, NDUFB1, INF2, AL583722.4, LINC02352, KATNBL1, KNL1, CHAC1, ZNF280D, POLR2M, MINDY2, MINDY2-DT, SNAPC5, STOML1, ENSG00000275527, ZFAND6, EFL1, SEC11A, MRPS11, MRPL46,
ISG20, CHD2, GFER, NTHL1, TSC2, ECI1, ATP6V0C, ARL6IP1, ENSG00000260342, ERI2, SH2B1, AC133550.3, ZNF629, ZNF843, LONP2, LOC100505942, TSNAXIP1, RANBP10, DUS2, DDX28, NFATC3, NIP7, COG8, TERF2, ATXN1L,
GLG1, BCAR1, CMC2, CENPN, ENSG00000286221, GSE1, MAP1LC3B, CYBA, MVD, SNAI3-AS1, TCF25, CRK, MYO1C, RILP, MIR22HG, WDR81, CLUH, AC005696.1, C1QBP, DLG4, ACADVL, ELP5, CTDNEP1, CD68, PIGL,
SNHG29, ENSG00000277108, PEMT, AC020558.1, DRC3, TOM1L2, ALDH3A2, PHF12, TEFM, RNF135, AC138207.4, PEX12, CWC25, MIR4727, PSMD3, CDC6, P3H4, NAGLU, ENSG00000266929, HSD17B1-AS1, COASY, PSME3, NBR2, ENSG00000267002, DHX8,
NMT1, DCAKD, HEXIM1, AC142472.1, SP2, ENSG00000264920, ANKRD40, NME1-NME2, NME1, AKAP1, AKAP1-DT, CUEDC1, DCAF7, ENSG00000288894, TACO1, DDX5, CEP95, HELZ, ENSG00000266473, SLC16A5, SLC25A19, PRPSAP1, SPHK1, SEC14L1, SLC26A11,
SGSH, TSPAN10, HGS, ARL16, AC139530.1, ENSG00000262660, MRPL12, DUS1L, CLUL1, MYL12B, MYL12-AS1, ENSG00000262001, NAPG, ROCK1, ZNF24, C18orf32, AC100778.3, MIR1539, TCF4, NEDD4L, HSBP1L1, CDC34, POLRMT, PTBP1, ARHGAP45,
SBNO2, STK11, FAM174C, NDUFS7, GAMT, REXO1, TIMM13, SGTA, TLE6, MRPL54, CREB3L3, HDGFL2, MCOLN1, MAP2K7, AC010336.1, ILF3, ILF3-DT, TMED1, C19orf38, ZNF44, TRMT1, IER2, DNAJB1, MRPL34, ARRDC2,
PDE4C, KXD1, UBA52, TSSK6, NDUFA13, ENSG00000258674, NFKBID, YIF1B, ECH1, SUPT5H, SNRPA, ACTMAP, GSK3A, ENSG00000279539, ETHE1, CEACAM16-AS1, TOMM40, ENSG00000267282, ENSG00000279407, KPTN, ENSG00000268061, SPHK2, HSD17B14, RRAS, AKT1S1,
TBC1D17, ETFB, AC010327.5, AC010327.7, AC020922.4, ZBTB45, ID2-AS1, ITGB1BP1, CPSF3, ENSG00000289033, KLF11, ROCK2, TTC32, ENSG00000271991, AC023137.1, DTNB, SELENOI, ADGRF3, FOSL2, LOC100505774, PPP1CB, BIRC6, HNRNPLL, RHOQ, ATP6V1E2,
SOCS5, ENSG00000222005, ACYP2, ENSG00000289065, RTN4, PUS10, PEX13, B3GNT2, RAB1A, SFXN5, DUSP11, BOLA3, BOLA3-DT, WBP1, LBX2, LBX2-AS1, AC062037.3, VAMP8, USP39, IMMT, AC009309.1, CHMP3, MRPS5, ANKRD39, PDCL3,
FHL2, GCC2, CHCHD5, PTPN4, RALB, RNU4ATAC, ENSG00000265451, CLASP1, NIFK-AS1, VMA22, IMP4, PLEKHB2, DARS1, ARL6IP6, PRPF40A, GCA, FASTKD1, PPIG, DYNC1I2, ATP5MC3, AC079305.1, AGPS, AGPS-DT, GLS, SF3B1,
SATB2, TYW5, MAIP1, NDUFB3, HYCC2, CFLAR, FASTKD2, MDH1B, FZD5, USP37, CNOT9, CYP27A1, DNPEP, STK11IP, MRPL44, TRIP12, COPS7B, EIF4E2, TIGD1, MIR5001, USP40, SCLY, HDLBP, SEPTIN2, ZCCHC3,
NRSN2-AS1, MRPS26, ADISSP, AP5S1, PANK2, ENSG00000229539, SMOX, TMEM230, DSTN, RRBP1, SMIM26, ENSG00000284776, XRN2, AL117332.1, NANP, ZNF337-AS1, TPX2, ENSG00000289492, TP53INP2, ENSG00000235214, SCAND1, DSN1, ZNF335, ENSG00000289895, SLC9A8,
UBE2V1, LINC01275, PELATON, RIPOR3-AS1, ZFP64, FAM217B, ADRM1, ENSG00000273812, ENSG00000289634, ARFRP1, ZGPAT, ENSG00000268858, UCKL1, TCEA2, MIR99AHG, APP, USP16, AF129075.2, ENSG00000156273, TMEM50B, DONSON, ENSG00000237945, ENSG00000159216, SETD4, ENSG00000236677,
MORC3, AP000692.2, ZNF295-AS1, PDXK, BCL2L13, SLC25A1, MRPL40, UFD1-AS1, C22orf39, SNAP29, PI4KA, TPST2, CHEK2, RHBDD3, EWSR1, AP1B1, ENSG00000290778, RNF185, MIR3928, MPST, PLA2G6, MAFF, APOBEC3B, LOC124905119, ATF4,
SREBF2, NDUFA6, NDUFA6-DT, PACSIN2, PARVB, ENSG00000235159, ENSG00000289044, TBC1D22A, EDEM1, AC026202.3, TADA3, ARPC4, ARPC4-TTLL3, TATDN2, ENSG00000289763, RAF1, ENSG00000290072, NR2C2, FGD5-AS1, BTD, ANKRD28, RPL15, RARB, LRRFIP2, ENSG00000290046,
GOLGA4, OXSR1, EIF1B, ENTPD3-AS1, ENSG00000227398, SCAP, SMARCC1, WDR6, CCDC71, RHOA, TCTA, ENSG00000290318, NICN1, ENSG00000283189, GNAI2, SEMA3B, IFRD2, RBM15B, PARP3, RRP9, ENSG00000272762, SPCS1, ARHGEF3, ARF4, ABHD6,
SUCLG2, SUCLG2-DT, ENSG00000270562, CGGBP1, BBX, ENSG00000288896, B4GALT4, TIMMDC1, ENSG00000272662, LRRC58, BTNL12P, GOLGB1, ENSG00000288868, MIX23, FAM162A, UMPS, ENSG00000288713, TPRA1, ENSG00000289351, RPL32P3, NCK1-DT, CEP70, PIK3CB, RNF7, ENSG00000285558,
PLS1, U2SURP, U2SURP-AS1, PLSCR1, COMMD2, MBNL1, TIPARP, LEKR1, LINC00881, ENSG00000289409, CCNL1, AC092944.1, NCEH1, AC108667.2, LINC02015, PIK3CA-DT, PIK3CA, PARL, RPSAP31, ENSG00000283765, AP2M1, EIF4G1, DNAJB11, TBCCD1, EIF4A2,
AC112907.3, ENSG00000233058, TFRC, PCYT1A, ATP5ME, MYL5, CTBP1, SLBP, NSD2, NELFA, RNF4, ENSG00000249673, STX18, STX18-AS1, WDR1, BOD1L1, MIR5091, NCAPG, DCAF16, PI4K2B, RBPJ, TBC1D19, RFC1, ATP10D, ENSG00000286294,
OCIAD1, SRD5A3, ENSG00000288695, UTP3, DCK, COX18, RCHY1, THAP6, G3BP2, USO1, NUP54, ENSG00000286074, CCNI, ENSG00000289496, CCNG2, COPS4, GPAT3, HSD17B11, NUDT9, HERC5, PYURF, PIGY, PIGY-DT, HERC3, UBE2D3,
TBCK, AIMP1, RPL34, RPL34-DT, AP1AR, ENSG00000260526, MFSD8, ABHD18, ELF2, ENSG00000288785, RAB33B, RAB33B-AS1, MGST2, ELMOD2, ANAPC10, ABCE1, ENSG00000285713, OTUD4, ARFIP1, TIGD4, TMA16, CBR4, ENSG00000251445, AGA, ANKRD37,
CYP4V2, FLJ38576, FRG1, FRG1-DT, ENSG00000188002, SDHAP3, TARS1, ENSG00000249572, AMACR, ENSG00000289791, TTC23L, TTC23L-AS1, SPEF2, NADK2, EGFLAM-AS5, DAB2, ENSG00000289699, FBXO4, PELO-AS1, ENSG00000269961, AK6, RAD17, TAF9, HEXB, ARSB,
AC123595.1, AC123595.2, CAST, ERAP1, CHD1, LOC100289230, SLC25A46, STARD4, STARD4-AS1, ENSG00000224032, SNORA13, RAPGEF6, ENSG00000283782, LINC02863, GDF9, UQCRQ, PPP2CA, MIR3661, ENSG00000272772, AC005355.1, SAR1B, TXNDC15, ENSG00000289267, PURA, IK,
NDUFA2, MIR3655, HARS2, HARS1, VTRNA1-1, ENSG00000292256, DIAPH1, ARHGAP26, FBXO38, CSNK1A1, SYNPO, SLC36A1, LARP1, RNF145, CCNG1, ENSG00000254186, STK10, ATP6V0E1, GRK6, PDLIM7, RUFY1, HNRNPH1, CANX, ENSG00000280161, ZFP62,
LINC01962, AC008443.9, EXOC2, ENSG00000271727, WRNIP1, SERPINB6, NQO2, NQO2-AS1, SSR1, BLOC1S5, BLOC1S5-TXNDC5, TMEM14C, E2F3, GMNN, H4C5, HCG11, H4C9, ZNF165, AL358933.1, ZSCAN16-AS1, ZSCAN31, MDC1, HCG27, AL662844.4, MICA,
BAG6, ABHD16A, CLIC1, VWA7, AGPAT1, BRD2, SMIM29, SMIM29-AS1, FKBP5, FOXP4-AS1, FRS3, PRICKLE4, ZNF318, ENSG00000287055, GTPBP2, HSP90AB1, AARS2, MCM3, GSTA4, RN7SK, LRRC1, DST, PRIM2, CGAS, BCKDHB,
ENSG00000289988, CCNC, AFG1L, SESN1, CDK19, SLC60A2, SLC60A2-DT, RWDD1, ENSG00000289304, ASF1A, ENSG00000226149, AKAP7, HBS1L, LOC124901405, AHI1, AHI1-DT, MTFR2, TNFAIP3, ENSG00000237499, FUCA2, EPM2A, AL023806.1, ENSG00000236591, GINM1, LATS1,
LOC645967, MTRF1L, SCAF8, ARID1B, DYNLT1, ENSG00000226445, AL354892.2, ZNF12, C1GALT1, ARL4A, ANKMY2, BZW2, NUP42, COA1, SNHG15, CRCP, ENSG00000290090, RABGEF1P1, RABGEF1, AC027644.3, TMEM248, ENSG00000291153, PMS2P4, POM121, BAZ1B,
PTPN12, SRI, FZD1, CASD1, BRI3, ZNF655, ENSG00000272647, ZSCAN25, GNB2, SERPINE1, ENSG00000228393, BCAP29, AC004839.2, LOC128031837, ENSG00000288640, ENSG00000224897, ZNF800, TNPO3, TPI1P2, CEP41, TMEM140, ZC3HAV1, MRPS33, ENSG00000286171, AC073140.2,
ZNF767P, ZNF775, RBM33, RBM33-DT, AC009403.2, ESYT2, CTSB, DLC1, ENSG00000253257, ASAH1, PDLIM2, TNFRSF10B-AS1, TNFRSF10B, INTS9, HMBOX1, BAG4, LSM1, SDCBP, YTHDF3, ENSG00000270673, RDH10, PEX2, ENSG00000288756, IMPA1, STK3,
ENSG00000289653, AZIN1, RNF139, RNF139-DT, NDUFB9, TATDN1, PVT1, SLC45A4, EEF1D, ZNF16, ZNF252P-AS1, ZNF252P, KANK1, PUM3, ENSG00000289552, RCL1, PLGRKT, UHRF2, CDKN2B, TZMP1, NFX1, GALT, ENSG00000258728, ATOSB, RUSC2,
TLN1, EXOSC3, DCAF10, FXN, ABHD17B, C9orf85, ZFAND5, ENSG00000288865, SPIN1, LOC124902204, MIRLET7A1HG, AOPEP, AL157936.1, TRIM14, RAD23B, TXN, RGS3, CNTRL, RBM18, MRRF, ZBTB6, MIR181A2HG, RPL35, GOLGA1, FPGS,
TRUB2, COQ4, SET, ASB6, FUBP3, ABL1, NUP214, GTF3C5, LOC105376306, SURF6, REXO4, AGPAT2, EHMT1, TBL1X, ENSG00000270069, STAG2, OCRL, ENSG00000272438, ISG15, ACAP3, PUSL1, CCNL2, AL590822.1, LRRC47, C1orf174,
LINC01134, KCNAB2, ICMT, ICMT-DT, ACOT7, VAMP3, ENSG00000238290, SLC25A33, PGD, UBIAD1, MAD2L2, CLCN6, MIIP, PRDM2, DNAJC16, ENSG00000235084, ENSG00000237301, SLC25A34, ENSG00000237938, ENSG00000224321, SPEN, SPEN-AS1, SZRD1, RNU1-1, AL137802.2,
ENSG00000186301, RCC2, ALDH4A1, TMCO4, MUL1, HP1BP3, ECE1, LINC00339, LINC01635, ENSG00000289694, ZNF436, ZNF436-AS1, ID3, LYPLA2, HMGCL, STPG1, CLIC4, PAQR7, C1orf232, DHDDS, ENSG00000289452, ARID1A, PIGV, TMEM222, SNHG12,
SNORA16A, YTHDF2, ENSG00000289291, PTP4A2, LOC128031832, KHDRBS1, RBBP4, TSLIG1, AGO3, TRAPPC3, MNMIP1, AKIRIN1, CAP1, NFYC, ENSG00000272145, ENSG00000287587, YBX1, ENSG00000285728, ARTN, ATP6V0B, ENSG00000285649, RPS8, AL592166.1, SNORD55, PLK3,
RNU5E-6P, LINC01144, MAST2, LRRC41, UQCRH, CDKN2C, RNF11, OSBPL9, CC2D1B, AL513218.2, CZIB, CZIB-DT, MAGOH, MAGOH-DT, ENSG00000233203, ENSG00000290013, ENSG00000237352, FGGY, USP1, ITGB3BP, EFCAB7, PGM1, MIER1, SLC35D1, CTH,
RABGGTB, SNORD45C, MIGA1, RNA5SP21, ENSG00000284882, BCL10, ENSG00000223653, KYAT3, RBMXL1, ZNF326, TMED5, CCDC18, MIR760, AL049796.1, DNTTIP2, DPYD, DPH5, DPH5-DT, AL359258.2, TMEM167B, TMEM167B-DT, GNAT2, LRIF1, AL360270.3, LRIG2,
LRIG2-DT, NRAS, SIKE1, ATP1A1, WARS2, WARS2-AS1, PDZK1, RNVU1-6, ENSG00000233396, AC239799.2, H2AC20, H2BC21, H2AC21, APH1A, C1orf54, PRPF3, FALEC, SETDB1, ZNF687-AS1, ZNF687, PSMB4, S100A10, S100A4, CREB3L4, JTB,
JTB-DT, ADAR, PMVK, AL451085.1, ENSG00000289103, SLC50A1, TRIM46, KRTCAP2, GBA1, CLK2, RXFP4, ARHGEF2, SLC25A44, TSACC, CCT3, MEF2D, BCAN-AS2, DUSP23, ENSG00000290105, ENSG00000279430, DCAF8, PEX19, COPA, NCSTN, DEDD,
NDUFS2, AL592295.4, AL592295.5, HSPA6, DUSP12, AL356441.1, TMCO1, ENSG00000224358, DCAF6, METTL13, PRDX6-AS1, PRDX6, C1orf220, LAMC1, EDEM3, ENSG00000273004, TPR, ODR4, RO60, UCHL5, TMEM9, CSRP1, RNPEP, UBE2T, ZC3H11A,
ZBED6, SNRPE, ENSG00000226330, CDK18, EIF2D, LAMB3, LINC00467, ENSG00000287033, ATF3, NSL1, TATDN3, ANGEL2, RPS6KC1, LYPLAL1, DISP1, LBR, PYCR2, ENSG00000255835, ACBD3, IBA57, ABCB10, COG2, COA6, COA6-AS1, ENSG00000289057,
B3GALNT2, GNG4, LYST, MTR, FH, AHCTF1, LINC02897, NLRP3, ZNF692, ZNF692-DT, LARP4B, WDR37, ENSG00000289994, AL513303.1, TASOR2, USP6NL, UPF2, PTER, MIR1915, SKIDA1, KIAA1217, ARHGAP21, APBB1IP, MASTL, YME1L1,
MTPAP, ZNF438, EPC1, ENSG00000233825, CCDC7, ENSG00000286409, ITGB1-DT, BMS1, ZFAND4, PARGP1, TIMM23, ENSG00000226200, CSTF2T, LOC105378305, TFAM, PHYHIPL, CCDC6, SIRT1, SLC25A16, SRGN, TACR2, SGPL1, ENSG00000289738, PSAP, ASCC1,
ANAPC16, MICU1, ANXA7, PPP3CB, PPP3CB-AS1, USP54, ZNF503, ZNF503-AS2, POLR3A, ZMIZ1, ZCCHC24, TMEM254, ENSG00000230091, TSPAN14, GHITM, WAPL, WAPL-DT, BMPR1A, AC067750.1, ENSG00000271880, ENSG00000272734, AL136982.7, ATAD1, CFL1P1, STAMBPL1,
PANK1, PANK1-AS1, CPEB3, EXOC6, HELLS, TCTN3, CCNJ, FRAT1, FRAT2, ENSG00000225850, AVPI1, R3HCC1L, ARMH3, NOLC1, FBXL15, CUEDC2, NT5C2, TAF5, STN1, MXI1, DUSP5, SHOC2, BBIP1, ACSL5, CASP7,
CCDC186, MIR2110, SHTN1, AC023283.1, CACUL1, TACC2, CHST15, ABRAXAS2, SIGIRR, RNH1, RPLP2, CHID1, CTSD, ZNF214, NLRP14, DENND2B, IPO7, ENSG00000254554, CYP2R1, GTF2H1, LDHA, TSG101, ENSG00000289499, FANCF, AC068205.2,
SLC35C1, PEX16, ARFGAP2, ACP2, MADD, PTPMT1, MTCH2, FNBP4, SLC43A3, ZFP91, ENSG00000255073, FAM111A, LINC02739, OSBP, DDB1, SYT7, GANAB, INTS5, UQCC3, WDR74, NAA40, TRPT1, NUDT22, PPP1R14B, PPP1R14B-AS1,
BAD, GPR137, ESRRA, PRDX5, TRMT112, RASGRP2, MEN1, ATG2A, BATF2, ARL2, ARL2-SNX15, SAC3D1, CAPN1, CAPN1-AS1, ENSG00000289259, ENSG00000290061, MALAT1, TALAM1, SIPA1, KAT5, CFL1, AP006287.2, RIN1, MRPL11, SPTBN2,
RCE1, GRK2, ANKRD13D, RAD9A, PPP1CA, RPS6KB2, GSTP1, NUDT8, ALDH3B1, IGHMBP2, MRPL21, DHCR7, CLPB, STARD10, P2RY2, LOC124902709, P2RY6, RELT, MRPL48, KCNE3, RPS3, SNORD15A, PRCP, CREBZF, ENSG00000254699,
EED, ENSG00000288809, SMCO4, YAP1, BIRC3, BIRC2, ENSG00000288833, CUL5, AP003307.1, C11orf65, POGLUT3, SIK2, PTS, UBE4A, BCL9L, RN7SL688P, RPS25, TRAPPC4, ENSG00000283704, HYOU1, DPAGT1, NLRX1, CBL, ARHGEF12, TBCEL,
HYLS1, ST3GAL4, PRDM10, PRDM10-DT, VPS26B, NCAPD3, CCDC77, TIGAR, AKAP3, NDUFA9, ENSG00000255639, RN7SL391P, SCNN1A, LTBR, NOP2, ZNF384, ENSG00000289303, USP5, ENSG00000111671, RPL13P5, LPCAT3, NECAP1, ENSG00000279865, M6PR, ETV6,
BORCS5, LOH12CR2, APOLD1, ATF7IP, PLBD1, PLBD1-AS1, ENSG00000289909, AC087239.1, ENSG00000289928, AC022509.3, ITPR2, CAPRIN2, SINHCAF, ETFBKMT, RESF1, ENSG00000255760, CPNE8, PPHLN1, TMEM117, ENSG00000273015, SLC38A2-AS1, AMIGO2, PCED1B, RAPGEF3, DDX23,
TUBA1C, ENSG00000258101, DNAJC22, RACGAP1, ATF1, RARG, SP1, ATF7, ATF7-NPFF, HNRNPA1, ENSG00000289154, COPZ1, ZNF385A, ITGA5, PYM1, SUOX, RPS26, AC034102.3, ERBB3, RPL41, MYL6B-AS1, PAN2, TIMELESS, BAZ2A, ATP5F1B,
NAB2, STAT6, SHMT2, AC137834.2, GLI1, ARHGAP9, MARS1, LOC128125814, ATP23, SLC35E3, YEATS4, ZFC3H1, THAP2, ZDHHC17, TMTC3, CEP290, ENSG00000139323, NUDT4, SOCS2, SOCS2-AS1, CEP83, CEP83-DT, FGD6, VEZT, SLC25A3,
SCYL2, DEPDC4, ARL1, DRAM1, WASHC3, NT5DC3, ENSG00000257327, SLC41A2, RNU7-94P, RIC8B, ENSG00000257545, CRY1, AC078929.1, SSH1, MVK, MMAB, C12orf76, GPN3, FAM216A, ENSG00000279925, SH2B3, BRAP, ACAD10, PRKAB1, COQ5,
ACADS, OASL, P2RX4, KDM2B, LINC01089, SETD1B, RSRC2, KNTC1, GTF2H3, EIF2B1, EP400P1, ZNF605, ZNF84, ZNF84-DT, ZNF891, ZNF10, ENSG00000256825, ZNF268, MPHOSPH8, USP12, RPL21, ENSG00000234772, ENSG00000275294, USPL1, SPART,
SLC25A15, ENSG00000176124, DLEU2, INTS6-AS1, DHRS12, ENSG00000231856, CLN5, ENSG00000283208, DNAJC3, DNAJC3-DT, UGGT2, UBAC2, UBAC2-AS1, GGACT, FGF14-IT1, FGF14-AS2, TPP2, ANKRD10, ARHGEF7-AS2, PCID2, CUL4A, PARP2, AL355075.4, RPPH1, ANG,
LOC101929718, METTL3, LRP10, ENSG00000280129, ACIN1, C14orf119, HOMEZ, AP1G2, EMC9, IPO4, AL136295.17, GMPR2, NEDD8, NEDD8-MDP1, DHRS1, NOP9, LTB4R, HEATR5A, HEATR5A-DT, ARHGAP5, RNU6-7, AL161665.2, BAZ1A-AS1, ENSG00000151327, PSMA6,
SEC23A, SEC23A-AS1, MIA2, MIA2-AS1, KLHL28, TOGARAM1, RPS29, NEMF, RN7SL2, AL627171.1, ENSG00000282885, L2HGDH, DMAC2L, FRMD6, SOCS4, WDHD1, FBXO34-AS1, NAA30, ARID4A, FNTB, ATP6V1D, EIF2S1, DNAL1, BBOF1, ENTPD5,
FCF1, AREL1, FOS, ENSG00000289918, CIPC, ENSG00000259164, GSTZ1, ADCK1, ENSG00000284959, AL136040.2, GALC, FOXN3, TDP1, NRDE2, RPS6KA5, DGLUCY, CCDC88C-DT, RIN3, SERPINA1, DICER1, DICER1-AS1, GLRX5, SNHG10, YY1, ENSG00000258404,
ZNF839, KLC1, ATP5MJ, ENSG00000279140, TEDC1, EMC4, ZNF770, SPRED1, THBS1, SRP14, SRP14-DT, BMF, RAD51, RAD51-AS1, GCHFR, DNAJC17, ZFYVE19, INO80, NDUFAF1, ITPKA, TMEM87A, GANC, UBR1, CCNDBP1, AC068724.1,
LOC124903478, MAPDA, LCMT2, SERF2, CTDSPL2, ENSG00000259595, EIF3J, EIF3J-DT, PATL2, SLC30A4, TRPM7, LOC128092252, MAPK6, LEO1, MAPK6-DT, ATOSA, ENSG00000287500, CCPG1, PIERCE2, LINC03065, TCF12, ENSG00000285253, TCF12-DT, SLTM, ICE2,
RORA-AS1, TPM1, LACTB, AC007950.2, HERC1, CSNK1G1, ZNF609, SPG21, RNU5A-1, DPP8, MAP2K1, MIR4512, SMAD6, SMAD3-AS1, C15orf61, IQCH-AS1, FEM1B, ENSG00000260657, ENSG00000245750, THSD4, ARIH1, ENSG00000261423, ADPGK, PML, CLK3,
AC100835.1, COX5A, PPCDC, PRMT2IP, SNUPN, IMP3, SAXO2, C15orf40, ENSG00000288850, PDE8A, ENSG00000291212, POLG, POLG-DT, SEMA4B, MIR3175, NR2F2-AS1, LINS1, ASB7, FAM234A, UBE2I, AC120498.9, UQCC4, NUBP2, SPSB3, NDUFB10,
TBL3, ENSG00000277602, E4F1, ENSG00000259784, ENSG00000215154, LOC652276, KCTD5, ENSG00000279901, TNFRSF12A, CLDN6, LOC124900372, IFT38, DNAJA3, TXNDC11, BFAR, PDXDC1, RRN3, ENSG00000260735, MARF1, ENSG00000260430, METTL9, EEF2K, COG7, LOC124903667, UBFD1,
EARS2, SPNS1, ENSG00000261067, ENSG00000198106, ENSG00000289029, AC009133.4, ENSG00000238045, ALDOA, AC093512.1, PPP4C, TBX6, CD2BP2, ENSG00000260219, TBC1D10B, ZNF747, ZNF747-DT, ENSG00000261459, ENSG00000288983, PRR14, FBRS, HSD3B7, ZNF668, ZNF646, VKORC1, KAT8,
AC135050.5, CYLD, MIR3181, AKTIP, NUP93, NUP93-DT, ARL2BP, KIFC3, CNOT1, NFAT5, MIR1538, ENSG00000260156, ZNF19, PSMD7, PSMD7-DT, WDR59, ZNRF1, ENSG00000291051, MLYCD, KLHL36, ZDHHC7, LINC02139, ENSG00000260498, RNF166, ANKRD11-AS2,
CHMP1A, SPATA33, TIMM22, INPP5K, TLCD2, PFN1, SPAG7, AC004771.4, CAMTA2, AC004771.3, ASGR2, GPS2, TMEM256, ENSG00000262481, SHBG, FXR2, WRAP53, TP53, VAMP2, MIR4521, SLC25A35, SREBF1, LINC03146, POLDIP2, VMA12,
ENSG00000258924, TRAF4, MYO18A, ENSG00000263370, CRLF3, ATAD5, RPS17P3, LIG3, MRM1, TADA2A, SRCIN1, CISD3, LOC100287808, PCGF2, RPL23, SNORA21, MIEN1, ORMDL3, NR1D1, RPL27, ETV4, DUSP3, TMEM101, HDAC5, CCDC43,
ENSG00000279879, ENSG00000267446, CDC27, ENSG00000263293, SCRN2, CBX1, SNX11, SNF8, ENSG00000289021, SPOP, ENSG00000250282, LRRC59, RSAD1, SPATA20, TOB1, TOB1-AS1, NME2, MBTD1, UTP18, PCTP, MRPS23, SRSF1, ENSG00000266086, ENSG00000289147, PRR11,
SKA2, PPM1D, BRIP1, TEX2, AMZ2, NT5C, ENSG00000279035, MRPS7, GGA3, GRB2, CASKIN2, TSEN54, MYO15B, WBP2, UBALD2, SNHG16, AC015802.4, MXRA7, JMJD6, METTL23, SNHG20, SCARNA16, MIR6516, CYTH1, C1QTNF1-AS1,
RNF213, SLC38A10, MCRIP1, ARHGDIA, MAFG, DCXR, DCXR-DT, NARF, NARF-AS2, FOXK2, THOC1, ENSG00000263884, ENOSF1, MYL12A, AP005329.3, DLGAP1-AS6, PTPRM, RALBP1, CHMP1B, AFG3L2, GREB1L, CABLES1, OSBPL1A, SS18, INO80C,
ENSG00000267140, ENSG00000289891, ELP2, SLC39A6, ENSG00000288917, ARK2N, ENSG00000267764, MRO, ME2, SMAD4, NARS1, LMAN1, AC064801.1, PHLPP1, CNDP2, PTGR3, TXNL4A, TMEM259, RNU6-2, C19orf25, ATP8B3, KLF16, ADAT3, SCAMP4, IZUMO4,
MOB3A, PLEKHJ1, MIR6789, NCLN, EEF2, PLIN4, LRG1, ENSG00000267385, MIR7-3HG, MIR7-3, TICAM1, CATSPERD, LONP1, ALKBH7, SLC25A23, INSR, PNPLA6, TIMM44, AC010336.8, ENSG00000167774, RPS28, NDUFA7, ZNF414, ZNF317, FBXL12,
UBL5, TYK2, PDE4A, DNM2, MIR638, PRKACA, TECR, MIR639, HACL2, AKAP8L, AP1M1, AC020911.3, SLC35E1, LOC105372295, OCEL1, ANO8, GTPBP3, COLGALT1, MAST3, MPV17L2, ISYNA1, SLC25A42, ENSG00000213999, ENSG00000064489, RFXANK,
BORCS8, PDCD5, CEP89, FAAP24, ENSG00000289378, TMEM147, TMEM147-AS1, PROSER3, WDR62, THAP8, TBCB, POLR2I, ENSG00000279504, CAPNS1, ZNF567, ENSG00000225975, ZNF781, PSMD8, HNRNPL, SIRT2, NFKBIB, GMFG, SAMD4B, AC011445.2, RPS16,
TIMM50, ZNF546, BLVRB, SPTBN4, AXL, ARHGEF1, DEDD2, CIC, ZNF575, ZNF576, IRGQ, SRRM5, ZNF225-AS1, ZNF225, ZNF235, ENSG00000267348, PPP1R13L, QPCTL, SNRPD2, IRF2BP1, PRKD2, SLC1A5, LOC124904731, EMP3, KDELR1,
RPL18, TRPM4, PIH1D1, PRRG2, NOSIP, PRMT1, IL4I1, POLD1, ZNF615, ZNF766, LENG8, LENG8-AS1, PPP6R1, KMT5C, ZNF787, ZSCAN5A, ZSCAN5A-AS1, ZNF460, ZNF460-AS1, ZNF606, ZNF606-AS1, ZNF274, ERVK3-1, ZNF837, SLC27A5
